Organism: Xenopus tropicalis
Source: Gene Ontology annotations
Aspect: molecular function
Evidence codes: IBA biological aspect of ancestor

Genes annotated directly: enables, IBA (7):
grik5l, gria4, gria3, grid1, gria2, gria1, grid2

GO term: AMPA glutamate receptor activity
An ionotropic glutamate receptor activity that exhibits fast gating by glutamate and acts by opening a cation channel permeable to sodium, potassium, and, in the absence of a GluR2 subunit, calcium.
Identifier: GO:0004971
Synonyms: alpha-amino-3-hydroxy-5-methyl-4-isoxazole propionate selective glutamate receptor activity; AMPA receptor activity
Parent terms: is a glutamate-gated receptor activity
